# N-Acetyl-D-glucosamine

Organism: Homo sapiens
Source: Harmonizome dataset HMDB Metabolites of Enzymes
Set type: metabolite
Association: protein-metabolite associations by manual literature curation
Measurement: association by literature curation

The pyranose form of N-acetyl-D-glucosamine. (Chemical Entities of Biological Interest Ontology, CHEBI_506227)

Genes (23):
- SPACA5 (sperm acrosome associated 5)
- NAGPA (N-acetylglucosamine-1-phosphodiester alpha-N-acetylglucosaminidase)
- LYZL6 (lysozyme like 6)
- B4GALT4 (beta-1,4-galactosyltransferase 4)
- CHI3L2 (chitinase 3 like 2)
- LYZL1 (lysozyme like 1)
- CHI3L1 (chitinase 3 like 1)
- LYZL2 (lysozyme like 2)
- B4GALT1 (beta-1,4-galactosyltransferase 1)
- HEXA (hexosaminidase subunit alpha)
- CHIA (chitinase acidic)
- NAGK (N-acetylglucosamine kinase)
- CHIT1 (chitinase 1)
- RENBP (renin binding protein)
- GNE (glucosamine (UDP-N-acetyl)-2-epimerase/N-acetylmannosamine kinase)
- NAGLU (N-acetyl-alpha-glucosaminidase)
- POMGNT1 (protein O-linked mannose N-acetylglucosaminyltransferase 1 (beta 1,2-))
- B4GALT2 (beta-1,4-galactosyltransferase 2)
- HEXD (hexosaminidase D)
- LYZ (lysozyme)
- B4GALT3 (beta-1,4-galactosyltransferase 3)
- HEXB (hexosaminidase subunit beta)
- OGA (O-GlcNAcase)

Link: http://www.hmdb.ca/metabolites/HMDB00215
